Organism: Caenorhabditis elegans
Source: Gene Ontology annotations
Aspect: biological process
Evidence codes: IGI genetic interaction; IMP mutant phenotype

Genes annotated directly (7):
- pha-2 (Homeobox protein HEX homolog pha-2): involved in, IMP PMID:15282157
- tbx-35 (T-box transcription factor tbx-35): involved in, IGI with ceh-51 PMID:19605496
- mls-1 (T-box transcription factor mls-1): involved in, IMP PMID:11799068
- mom-4 (Mitogen-activated protein kinase kinase kinase mom-4): involved in, IMP PMID:10391246
- lit-1 (Serine/threonine kinase NLK): involved in, IMP PMID:10391246
- ceh-51 (Homeobox protein ceh-51): involved in, IGI with tbx-35 PMID:19605496; IMP PMID:19605496
- tbx-2 (T-box protein 2): involved in, IMP PMID:17005176

GO term: muscle cell fate specification
The process in which a cell becomes capable of differentiating autonomously into a muscle cell in an environment that is neutral with respect to the developmental pathway; upon specification, the cell fate can be reversed.
Identifier: GO:0042694
Parent terms: is a cell fate specification; part of muscle cell fate commitment
